Organism: Rattus norvegicus
Source: miEAA, MNDR precursor

microRNAs (1):
- rno-let-7e

microRNA set: anoxia/reoxygenation injury
